Neuronal (id:462)
Homo sapiens, Enrichr library HuBMAP ASCT plus B augmented w RNAseq Coexpression

Set type: marker genes of a cell type
Resource: https://hubmapconsortium.github.io/ccf-asct-reporter/

Genes (99):
- ACTL6B (actin like 6B)
- ADCY2 (adenylate cyclase 2)
- ADCY8 (adenylate cyclase 8)
- ADCYAP1R1 (ADCYAP receptor type I)
- ADGRA1 (adhesion G protein-coupled receptor A1)
- ADGRB3 (adhesion G protein-coupled receptor B3)
- ADGRL3 (adhesion G protein-coupled receptor L3)
- AMER2 (APC membrane recruitment protein 2)
- ANK2 (ankyrin 2)
- AQP4 (aquaporin 4)
- ASTN1 (astrotactin 1)
- ATP1A2 (ATPase Na+/K+ transporting subunit alpha 2)
- ATP1B2 (ATPase Na+/K+ transporting subunit beta 2)
- BRINP1 (BMP/retinoic acid inducible neural specific 1)
- CA10 (carbonic anhydrase 10 (inactive))
- CADM2 (cell adhesion molecule 2)
- CADM3 (cell adhesion molecule 3)
- CADPS (calcium dependent secretion activator)
- CLVS2 (clavesin 2)
- CNTN2 (contactin 2)
- CSRNP3 (cysteine and serine rich nuclear protein 3)
- CTNNA2 (catenin alpha 2)
- CTNND2 (catenin delta 2)
- DCLK1 (doublecortin like kinase 1)
- DLG2 (discs large MAGUK scaffold protein 2)
- DLGAP1 (DLG associated protein 1)
- ELAVL3 (ELAV like RNA binding protein 3)
- ELAVL4 (ELAV like RNA binding protein 4)
- FAT3 (FAT atypical cadherin 3)
- GABRB2 (gamma-aminobutyric acid type A receptor subunit beta2)
- GAP43 (growth associated protein 43)
- GDAP1L1 (ganglioside induced differentiation associated protein 1 like 1)
- GPM6B (glycoprotein M6B)
- GRIA1 (glutamate ionotropic receptor AMPA type subunit 1)
- GRIA2 (glutamate ionotropic receptor AMPA type subunit 2)
- GRIA4 (glutamate ionotropic receptor AMPA type subunit 4)
- GRID2 (glutamate ionotropic receptor delta type subunit 2)
- GRIK3 (glutamate ionotropic receptor kainate type subunit 3)
- GRIN2A (glutamate ionotropic receptor NMDA type subunit 2A)
- GRIN2B (glutamate ionotropic receptor NMDA type subunit 2B)
- GRM3 (glutamate metabotropic receptor 3)
- GRM5 (glutamate metabotropic receptor 5)
- IGSF21 (immunoglobin superfamily member 21)
- KCNIP1 (potassium voltage-gated channel interacting protein 1)
- KCNJ9 (potassium inwardly rectifying channel subfamily J member 9)
- LRRC3B (leucine rich repeat containing 3B)
- LRRC4C (leucine rich repeat containing 4C)
- LRRTM1 (leucine rich repeat transmembrane neuronal 1)
- LRRTM3 (leucine rich repeat transmembrane neuronal 3)
- LSAMP (limbic system associated membrane protein)
- MAGI2 (membrane associated guanylate kinase, WW and PDZ domain containing 2)
- MAPK10 (mitogen-activated protein kinase 10)
- MAPK4 (mitogen-activated protein kinase 4)
- MEGF10 (multiple EGF like domains 10)
- MMD2 (monocyte to macrophage differentiation associated 2)
- NCAN (neurocan)
- NFASC (neurofascin)
- NOVA1 (NOVA alternative splicing regulator 1)
- NPAS3 (neuronal PAS domain protein 3)
- NRXN1 (neurexin 1)
- NRXN3 (neurexin 3)
- NTRK2 (neurotrophic receptor tyrosine kinase 2)
- NTRK3 (neurotrophic receptor tyrosine kinase 3)
- OLFM3 (olfactomedin 3)
- OPCML (opioid binding protein/cell adhesion molecule like)
- PAK5 (p21 (RAC1) activated kinase 5)
- PHYHIPL (phytanoyl-CoA 2-hydroxylase interacting protein like)
- PLP1 (proteolipid protein 1)
- PLPPR4 (phospholipid phosphatase related 4)
- PMP2 (peripheral myelin protein 2)
- PPFIA2 (PPFI scaffold protein A2)
- PTPN5 (protein tyrosine phosphatase non-receptor type 5)
- PTPRD (protein tyrosine phosphatase receptor type D)
- PTPRT (protein tyrosine phosphatase receptor type T)
- PTPRZ1 (protein tyrosine phosphatase receptor type Z1)
- RAB3C (RAB3C, member RAS oncogene family)
- RBFOX1 (RNA binding fox-1 homolog 1)
- RGS7BP (regulator of G protein signaling 7 binding protein)
- RIT2 (Ras like without CAAX 2)
- SHISA6 (shisa family member 6)
- SLC35F1 (solute carrier family 35 member F1)
- SLC6A1 (solute carrier family 6 member 1)
- SLITRK1 (SLIT and NTRK like family member 1)
- SNAP91 (synaptosome associated protein 91)
- ST8SIA3 (ST8 alpha-N-acetyl-neuraminide alpha-2,8-sialyltransferase 3)
- STMN2 (stathmin 2)
- STMN4 (stathmin 4)
- SYNPR (synaptoporin)
- SYT4 (synaptotagmin 4)
- TCEAL2 (transcription elongation factor A like 2)
- TCEAL5 (transcription elongation factor A like 5)
- TCEAL6 (transcription elongation factor A like 6)
- TMEM132B (transmembrane protein 132B)
- TMEM151B (transmembrane protein 151B)
- TRPM3 (transient receptor potential cation channel subfamily M member 3)
- UNC5D (unc-5 netrin receptor D)
- VSTM2A (V-set and transmembrane domain containing 2A)
- VSTM2B (V-set and transmembrane domain containing 2B)
- ZNF536 (zinc finger protein 536)
